# abnormal linear element assembly

Organism: Schizosaccharomyces pombe
Source: PomBase single-locus phenotype annotations

A cellular process phenotype in which linear element assembly is abnormal. Linear element assembly includes the assembly of LinE complexes and their close association with chromatin to form a proteinaceous scaffold (related to the synaptonemal complex) on chromosomes during meiotic prophase.

Genes whose perturbation gives this phenotype (1):
- rec8 (meiotic cohesin complex kleisin subunit Rec8): rec8delta (deletion, microscopy) PMID:15226405; rec8-110 (unknown, Not assayed or wild type, microscopy) PMID:8536990

Identifier: FYPO:0000900
Synonyms: abnormal linear element formation
Parent terms: is a abnormal cellular component organization; is a abnormal meiotic cell cycle process
